Organism: Homo sapiens
Source: ChEA3 tissue library, circulatory
Content: genes co-expressed with the factor in samples of this tissue

Co-expressed genes (300):
DUX4L25, AL121578.7, DMRTC1B, SPATA31E2P, DMRTC1, SPRR3, CT476828.20, IGKV2D-24, OR4A6P, AC079248.1, RP11-814E24.1, CH17-224D4.1, PNPT1P2, RP5-945F2.1, IGKJ5, OR5BR1P, CTD-3187F8.6, RP11-432M8.5, RP11-93H10.1, FAM9A, VN1R53P, PPP1R26P3, PPIAL4G, IGHD, BTBD19,
ZNF585B, FGA, AC004019.10, TOX3, MROH7, IGHV3-25, OR2H1, OR2W1, POU5F1P7, RP11-468N14.11, TRBV5-7, PIPSL, RP11-436M15.1, GOLGA2P9, GHC-1077H7.2, GABRA1, NOS2P4, AC013439.4, CH17-212P11.5, IGHJ6, AC245015.1, TARM1, HLA-V, GABRA2, HMGB3P20,
CYP4F9P, HAUS8P1, OR11J2P, RP1-197J16.2, RP11-529A4.16, RP13-24G8.2, SYF2P1, VN1R104P, RP11-844G16.1, RP1-292L20.2, RP11-361M4.1, HLA-F, SAGE2P, TNFRSF13B, RP11-170L3.6, FAM30C, KCNJ6, RBM47, C9orf152, TRIM71, DUX4L19, FAM90A10, RP11-501H19.2, REG3A, TRBV7-4,
USP17L9P, POU2AF1, NUPR1, ATP5PBP4, CTD-2351A8.1, IGHV3-57, KRTAP5-6, MTND4LP20, PRAMEF15, PRAMEF26, RP11-363G10.3, RP13-644M16.4, UBQLN1P1, OR4K6P, TXNL1P1, OR5I1, TRAJ45, PRPS1P1, OR6N2, BORCS8, GRM2, WDR87, CRNN, LINGO3, RP11-404K5.2,
IGKV1-33, KRT26, CCER1, SIX6, HMGB1P17, OR6C65, KRTAP13-4, RP11-321E2.2, RP13-347D8.7, ADGRF2P, SBK1, MTND6P10, TNRC18P3, ADAP1, PEX12P1, RP11-529O20.2, TRIM15, GPRC5A, RP11-633G11.1, MTND2P11, AC114783.1, AC009237.13, AC009237.5, AC130464.1, AC151960.1,
IGKV3D-25, NR1H5P, OR14C36, OR2U1P, OR51H2P, PDCL2P1, RP11-323C15.1, RP11-432M8.20, RP11-529A4.9, OR6C66P, LARP1BP3, IGKV1D-12, HSPE1P26, ANTXRLP1, RP11-249L12.1, NANOGP10, RP11-598D12.5, IGHJ3P, MUC7, SALL4P2, IGKV6-21, MTND1P26, GABRA3, GPC2, TRAJ12,
ARRDC5, AC144838.2, IGLV6-57, PGAM4P2, USP17L22, VN1R32P, CCDC182, MAGEB18, PDP2, E2F4P1, MS4A1, SEPTIN7P2, TRGJP1, SLC12A5, DCANP1, GOT2P1, RP11-405F3.2, CR2, MUC5B, C12orf42, NMNAT1P3, REG1A, RP11-578F21.4, IGHV3-73, SAGE4P,
TRAV38-1, DUX4L18, MTCYBP11, CD19, CFAP65, GOLGA6L2, RPL31P54, IGKV2-30, RP11-647P12.2, CFAP70, TMEM78, AC009784.4, MLECP1, TTBK1, RP11-368M16.7, IGKJ4, FRG2IP, BANK1, IGHV3-53, TRBV19, PRAMEF5, KRTAP24-1, REG1B, ALB, TMCO5B,
RP5-1050K3.3, ZNF19, SRRM4, CH507-254M2.5, GOLGA2, CSH1, TNRC18P2, RP11-188P8.3, TRIM53BP, REXO1L2P, FAM90A13, GAD2, RP11-702C7.2, TRAJ39, TNR, PABPC1P6, NDP, TRAJ19, OR52E7P, AC073143.1, ACNATP, CTC-457E21.5, ELL2P4, GAGE12H, IGLV3-30,
LLNLF-191E4.2, MTCO2P7, OR11Q1P, OR2AS2P, OR5T2, OR6D1P, OR7E160P, RP1-253B10.2, RP11-104D21.2, RP11-291C6.1, RP11-419C19.3, RP11-432M8.16, RP11-715G15.2, RP13-34L8.8, RPL23AP54, SAA3P, SPRR1A, TRGV11, CDRT15P2, KIR2DL4, IGHV1-24, RP11-815I9.3, AC067945.3, BNIP3P2, KCNK6,
IGSF9, RP11-496I2.7, UBQLN4P2, CTNNA2, QTRT1P1, OR51A6P, RP11-1003J3.1, CNNM1, IFT81, OR4H12P, PCYT1B, IGHV3-32, IGKV1-5, RP11-362I1.2, TRAJ13, IGKJ2, TRAV41, RP11-793L10.1, CRP, GTF2F2P2, RP11-111A24.2, ZNF965P, RPL9P33, AL590235.1, FAM30B,
CYP11B1, RP11-32B5.5, TRBV3-1, AC005609.2, PLA2G2F, TRBJ1-3, HOXB13, KLK4, AC137527.2, CTD-2501O3.2, CH17-60O17.7, RP11-642E20.2, AC110754.3, NWD2, RP11-566K19.5, PPM1E, LYZL6, TRBV7-7, RP4-673D20.5, RP11-345K9.3, RP3-428A13.1, RP5-1174J21.2, PRR9, CNTNAP4, CBX1P5

Transcription factor: PDX1 (pancreatic and duodenal homeobox 1)
